GO term: enoyl-[acyl-carrier-protein] reductase (NADPH) activity
Species: Dictyostelium discoideum
Database: Gene Ontology annotations
Description: Catalysis of the reaction: a 2,3-saturated acyl-[ACP] + NADP+ = a (2E)-enoyl-[ACP] + H+ + NADPH.
Identifier: GO:0141148
Parent terms: is a enoyl-[acyl-carrier-protein] reductase [NAD(P)H] activity
Aspect: molecular function
Evidence codes: IEA electronic annotation; ISS sequence or structural similarity

Genes annotated directly (1):
- mecr (2-enoyl thioester reductase): enables, IEA; ISS
